Rfx3 (regulatory factor X, 3 (influences HLA class II expression))
Mus musculus, TFLink, small-scale evidence

Targets (1):
- Gck (glucokinase): chromatin immunoprecipitation assay, inferred by curator [GTRD, TRRUST]; PMID 27924024, 29087512, 20413507
